# endocytosis (GO:0006897)

Organism: Saccharomyces cerevisiae
Source: YeastEnrichr library GO Biological Process 2018
Set type: genes annotated to a Gene Ontology biological process

Genes (66):
TLG1, COF1, YSC84, WHI2, SUR7, ALY1, PIL1, FTH1, ALY2, ARC35, ROY1, CLC1, MYO5, YAP1802, EDE1, CMD1, ARL1, LAS17, SVL3, VPS5, YPP1, YPT53, SLA1, DRS2, ACT1,
TLG2, ROD1, YPT52, LSB5, SNC1, ARF3, MYO3, JJJ1, SNC2, SDS24, CHC1, LAA1, RHO5, MSB3, CSR2, PAN1, HES1, SWA2, ARV1, VPS21, ART5, VMA3, GTS1, KES1, SLA2,
PKH1, SWH1, FMP45, AGE2, VRP1, GVP36, YNL194C, SIW14, RIM8, RCY1, YAP1801, COS10, RVS161, RSP5, BZZ1, RVS167
